Organism: Homo sapiens
Source: Harmonizome dataset ENCODE Transcription Factor Binding Site Profiles
Set type: transcription factor binding site profile
Association: gene-transcription factor binding site profile associations by binding of transcription factor near transcription start site of gene in cell line
Measurement: transcription factor DNA-binding by ChIP-seq

Genes (1800):
AAGAB AAMDC AARS2 ABCB6 ABCC8 ABHD2 ABHD5 ABLIM2 ABTB2 ACACA ACAD10 ACBD6 ACD ACOT13 ACP2 ACSL3 ACSL6 ACTG1 ACTL6B ACVR1 ADAM15 ADAMTS1 ADAMTSL4 ADCK5 ADCYAP1
ADO ADRA1D AEBP2 AGA AGO1 AGPAT5 AHCTF1 AIMP2 AKAIN1 ALDH7A1 ALG3 ALG5 ALK ALKBH2 ALKBH6 ALPL ALX1 AMACR AMD1 AMER3 ANGPT2 ANK1 ANKHD1 ANKHD1-EIF4EBP3 ANKMY2
ANKRD13A ANKRD13B ANKRD29 ANKRD34C ANKRD36 ANKRD36B ANKRD37 ANKS3 ANP32E ANXA5 AP3B2 AP3S2 APBB1 APLN APLP2 APMAP ARHGAP44 ARID1A ARID2 ARIH1 ARK2N ARL4C ARMC5 ARPC1A ARRB1
ARSA ART4 ASAH1 ASAP3 ASB13 ASB6 ASCL4 ASH1L ASH2L ASIC1 ASPHD1 ATAD2 ATAD5 ATF1 ATF4 ATG4D ATIC ATP1A1 ATP1A3 ATP1B3 ATP6V0A1 ATP6V1B2 ATP6V1D ATR ATXN2
ATXN7L2 AVEN AZI2 B2M B3GNT1 B4GALNT4 B9D1 BACC1 BACH2 BAIAP2 BAMBI BARHL1 BATF2 BBC3 BCL2L11 BCL2L13 BCL7A BCLAF1 BDNF BET1L BEX1 BICDL1 BLTP3B BMF BMPR2
BMS1 BOP1 BPIFA4P BRAP BRINP1 BRIX1 BRSK2 BRWD1 BRWD1-AS1 BSN BSN-DT BSX BTG1 BUD13 BZW2 C11orf96 C18orf32 C19orf73 C20orf144 C2CD3 C2orf42 C3orf80 C6orf62 C8orf33 CA10
CABP1 CACNA1B CACNA2D2 CACNG2 CACNG3 CADM1 CADPS CALB1 CALCOCO2 CALM1 CALM2 CAMK2N2 CAMKV CAMTA2 CARMIL3 CARTPT CASC3 CASD1 CASKIN2 CASP3 CATSPERZ CAVIN1 CBLB CBLN1 CBX3
CCDC107 CCDC14 CCDC25 CCDC8 CCDC85B CCDC88A CCDC92 CCN2 CCNC CCND1 CCND2 CCNL1 CCT4 CCT7 CD2AP CD81 CDC42EP2 CDC42SE1 CDC42SE2 CDH2 CDK11A CDK11B CDK13 CDK5R1 CDK5R2
CDKN1C CDKN2B CEBPB CEBPD CELF3 CELF4 CELF6 CELSR3 CEMIP CENPB CENPC CEP15 CEP350 CEP76 CEP95 CES3 CFAP298 CFAP299 CHAC1 CHAT CHCHD4 CHCHD7 CHD3 CHGA CHGB
CHKA CHMP1B CHMP6 CHPF CHRNB2 CHST2 CHSY1 CIMIP5 CITED2 CKMT1A CKMT1B CLEC10A CLIC4 CLK1 CLTC CLUH CLVS1 CLVS2 CMAS CNGA3 CNKSR3 CNOT11 CNOT7 CNPY4 CNRIP1
CNTN2 CNTNAP2 CNTNAP5 COA5 COL16A1 COL1A2 COL5A3 COLGALT2 COMMD1 COQ2 CORO1C COX10 COX4I1 COX5A CPLX1 CPLX2 CPLX3 CPNE4 CPNE9 CPSF1 CREG2 CRH CRIP2 CRLF3 CRLS1
CRMP1 CRTC1 CRY2 CRYBA2 CSNK1A1 CSPG4 CSRNP1 CST6 CTC1 CTNNA2 CTNNB1 CTR9 CTSB CTXN2 CUL4A CUL7 CUL9 CXXC5 CYB5R4 CYP26A1 CYP4F29P CYP4F35P DAB1 DANCR DAPK3
DBX1 DCAF10 DCAF13 DCAF8 DCP1A DDI1 DDIT4 DDX1 DDX25 DDX28 DDX39B DDX5 DDX54 DDX55 DEF8 DENND3 DENND4B DERL2 DGAT1 DHX57 DIABLO DIDO1 DIRAS1 DISP2 DISP3
DKK3 DLL4 DNAAF5 DNAAF8 DNAJC7 DNAJC9 DNAJC9-AS1 DNER DNMT3A DOHH DOLK DPH1 DPH2 DPH6 DPP10 DPP3 DPYD DPYSL2 DPYSL4 DRC8 DRD2 DRD3 DRG1 DTWD1 DUS2
DUSP1 DUSP10 DUSP15 DUSP4 DUSP6 DUT DYNLL2 DYNLT1 ECD ECE2 ECI2 ECSIT EDN1 EEF1A1 EEF2 EFCAB7 EFNB1 EFNB2 EGFEM1P EGR4 EIF1 EIF1B EIF2B5 EIF2S1 EIF4A3
EIF4E2 EIF4G2 EIF5A EIF5B ELAVL3 ELK4 ELL2 ELMOD3 ELOVL2 ELP2 EMC6 EMC8 EML2 EMP1 ENO1 ENO1-AS1 ENOPH1 ENOX1 ENPP1 ENTR1 EPAS1 EPC1 EPC2 EPHA10 EPHA2
EPHB3 EPS8 ERC1 ERH ERRFI1 ERVK13-1 ESF1 ETS2 ETV4 EXD3 EXOC3 EXOC3-AS1 EXOSC3 EXOSC4 EXOSC8 EXT1 FAAP100 FAHD1 FAM110B FAM117B FAM133B FAM149B1 FAM216A FAM219B FAM226A
FAM226B FAM227B FAM234B FAM24A FAM3C FAM43A FAM53C FAM78B FASN FASTKD4 FBL FBLL1 FBXL15 FBXL16 FBXO21 FBXO30 FBXO31 FBXW2 FEM1A FEM1B FEM1C FERD3L FGD2 FGF11 FGF12
FGF18 FGF7P3 FGF7P6 FGFBP3 FIMP1 FLCN FLJ33534 FLJ42351 FLNB FMN2 FMNL2 FMO4 FNBP1 FNTA FOXJ3 FOXM1 FOXN4 FOXO3 FRG1BP FSAF1 FSCN1 FSTL4 FSTL5 FTH1 FTL
FUS FYN FZD4 G3BP1 G6PC3 GABARAPL2 GABBR2 GABPB1 GABPB1-IT1 GABRA1 GABRB3 GABRD GABRG2 GAD2 GALNT13 GALNT9 GAPVD1 GARS1 GATD3 GCAT GCN1 GDAP1 GDAP1L1 GDF15 GEMIN8P4
GFER GGCX GGT3P GHSR GID8 GINM1 GJA10 GJD2 GLI4 GLRA1 GLRA2 GLRA3 GLRX2 GLS GNAO1-AS1 GNB1L GNG4 GNPAT GNPDA1 GOLGA4 GOLGA7B GPATCH1 GPC4 GPHRB GPN3
GPR157 GPR158 GPR26 GPR35 GPR6 GPR78 GPRC5A GPRIN1 GPS2 GPX4 GRIA2 GRID1 GRIN1 GRIN2A GRIN3A GRM1 GRM2 GRM4 GRM5 GRM8 GSDMD GSX1 GTF2H2 GTF2H2B GTF2H2C
GTF2H2C_2 GTF3C3 GTF3C5 GTF3C6 GUCY1A2 GUCY2EP GUSB GUSBP15 GUSBP2 GUSBP3 GUSBP4 H1-2 H1-4 H2AC12 H2AC15 H2AC17 H2AC18 H2AC19 H2AC20 H2AC21 H2AC4 H2AC6 H2AX H2BC12 H2BC15
H2BC17 H2BC20P H2BC21 H2BC4 H2BC5 H2BC6 H3-3A H3-3B H3C14 H3C15 H3C2 H3P6 H4C11 H4C12 H4C14 H4C15 H4C2 H4C5 H4C8 HADHA HADHB HAGH HAPSTR1 HASPIN HAUS7
HBA1 HBA2 HBQ1 HCFC1 HCN1 HCN2 HCN3 HDAC3 HDDC2 HDDC3 HEATR6 HEBP2 HECTD3 HERC2 HERC2P2 HERPUD1 HERPUD2 HES1 HES3 HEXD HEY1 HFM1 HHATL HIC1 HIC2
HIPK3 HIRA HMGCL HMGN1 HMGN2 HMGXB3 HNF1A HNRNPA0 HNRNPA2B1 HNRNPD HNRNPDL HNRNPH3 HNRNPLL HNRNPU HOXD8 HPCA HPCAL4 HRH3 HS3ST2 HS3ST3A1 HSBP1 HSF1 HSP90AA1 HSP90AB1 HSPA1L
HSPA5 HSPD1 HSPE1 HSPE1-MOB4 HTR1A HTR5A IARS1 ICE1 ICOSLG ID2 IDE IER2 IER3IP1 IER5 IER5L IFITM3 IFT38 IGF2-AS IL10RB IL9 IMP3 INA ING1 INSM2 INSRR
INTS1 INTS4P1 INTS4P2 IPO13 IQCH IQGAP1 IQSEC3 IRF2BP2 IRF2BPL IRS2 IRX1 ISCU ISL2 ISLR2 IST1 ITGA11 ITGAV ITGB3BP ITPA ITPRID2 JADE1 JAK1 JKAMP JUNB JUND
KANK2 KAT6A KAZALD1 KCNB1 KCNC1 KCNC2 KCNC3 KCNH4 KCNH6 KCNH8 KCNIP2 KCNJ2 KCNK12 KCNK3 KCNMA1 KCNS2 KCTD20 KCTD5 KDELR2 KHDRBS3 KIAA0319L KIAA0753 KIAA1549 KIF18B KIFC2
KLF10 KLF6 KLHL11 KLHL25 KLHL29 KLHL35 KLHL7 KLLN KMT2A KMT5B KPTN KRT10 KRT18 KRT33A KRT8 KRT86 KRTCAP2 L1CAM L3HYPDH LACTB2 LAMTOR5 LASP1 LATS1 LAYN LBH
LENG8 LETMD1 LGR5 LHFPL4 LHFPL5 LHX1 LHX3 LIMD2 LIN28A LINC00240 LINC00273 LINC00473 LINC00485 LINC01465 LINGO1 LIPA LIPG LMF2 LMO4 LOC100129046 LOC100131691 LOC100132352 LOC100287042 LOC100288842 LOC100289230
LOC100289495 LOC100499489 LOC100505622 LOC100506368 LOC100630918 LOC145783 LOC200726 LOC283731 LOC389765 LOC643339 LOC648987 LOC729911 LONP2 LOX LRCH1 LRIT2 LRP11 LRP3 LRP6 LRPAP1 LRRC24 LRRC37A3 LRRC41 LRSAM1 LSM12
LTBR LYSMD1 MACROD1 MAD2L1 MADD MAFB MAFG MAFG-AS1 MAGEF1 MALAT1 MALT1 MAN1A1 MAN1B1 MAN2C1 MANEAL MAP1B MAP1LC3B MAP2K3 MAP3K4 MAP3K9 MAPK11 MAPK6 MAPK7 MAPK8IP1 MAPK8IP2
MARCHF11 MARCHF4 MARCHF6 MARVELD1 MAST1 MASTL MAT2A MATCAP1 MATR3 MBLAC2 MBNL1 MBTPS2 MCEE MCM8 MCTS2 MDM2 MED22 MEF2D MEFV MEIS2 MEIS3P1 MERTK MESP2 METAP2 METRNL
METTL5 METTL9 MEX3B MFSD11 MFSD12 MGAT5B MID1 MIF MIF4GD MINDY2 MIR1224 MIR124-2 MIR124-3 MIR1253 MIR1257 MIR1292 MIR130A MIR132 MIR137 MIR153-1 MIR1538 MIR1539 MIR184 MIR1915 MIR1915HG
MIR212 MIR2277 MIR2682 MIR3143 MIR3180-5 MIR3188 MIR3189 MIR3190 MIR3191 MIR320A MIR3615 MIR3648-1 MIR3649 MIR3651 MIR3675 MIR3687-1 MIR4323 MIR4449 MIR4462 MIR4516 MIR4519 MIR4522 MIR4523 MIR4651 MIR4754
MIR4803 MIR636 MIR663A MIR7-3 MIR7-3HG MIR941-1 MIR941-2 MIR941-3 MIR941-4 MIRLET7I MIS12 MKKS MLF2 MLLT11 MMP24 MORN2 MOSMO MPHOSPH10 MRM1 MRPL15 MRPL20 MRPL23 MRPL40 MRPL48 MRPL57
MRPL58 MRPS10 MRPS24 MRPS35 MSL2 MSRB2 MST1 MST1P2 MT1DP MTAP MTCL3 MTERF3 MTF2 MTG2 MTHFD2 MTIF2 MTMR2 MTRES1 MUC1 MYLIP MYO1A MYRIP NABP1 NABP2 NACC1
NALF2 NAT9 NAV1 NBN NCAPH2 NCBP2 NCDN NCKIPSD NCOA5 NCOR1 NDOR1 NDRG1 NDUFA1 NDUFA13 NDUFAF5 NDUFB9 NDUFC2 NDUFC2-KCTD14 NDUFS4 NEAT1 NEFH NEFM NELFA NELFB NENF
NEUROD4 NEUROG2 NFASC NFAT5 NFE2L2 NFKB2 NFX1 NGFR NHERF1 NIM1K NIT1 NKIRAS2 NLRP6 NMBR NMNAT2 NMS NOCT NOP56 NOTCH2 NOTCH2NLA NOXA1 NPAS4 NPC1 NPDC1 NPPA
NPPB NPTXR NR1H3 NR4A3 NR6A1 NRARP NRBP1 NRDC NRF1 NRIP1 NRSN1 NRXN1 NSF NSFL1C NSG2 NSL1 NSMCE3 NSUN5P1 NSUN5P2 NT5C2 NTPCR NTSR2 NUDT4 NUDT4B NUF2
NUFIP2 NUP133 NUP188 NUP37 NXF1 NXN NXPH1 NYAP2 OAF OAZ1 OGA OGDHL OGFOD3 OLFM3 ONECUT2 OPRM1 OR1E1 OR1E2 OR1I1 OR2Z1 ORC5 ORM1 ORM2 OSBPL6 OSBPL8
OSER1 OSTM1 OTOP3 OTUD7B OVCA2 P2RX6 PABPC4 PACRG PANX3 PAQR4 PARD6A PARN PARPBP PAXBP1-AS1 PBLD PBX3 PCBP1 PCBP1-AS1 PCCA PCDH12 PCDH8 PCDHA12 PCDHA13 PCDHA2 PCDHA5
PCDHA6 PCDHA8 PCDHAC1 PCDHGA1 PCDHGA10 PCDHGA3 PCGF2 PCID2 PCIF1 PCLO PCMT1 PCSK1 PCSK2 PCSK5 PDE2A PDE3A PDE6D PDIK1L PDLIM5 PDSS1 PDZD8 PEAK3 PELI2 PENK PEPD
PEX16 PEX39 PEX5L PFAS PFDN2 PFN1 PGLS PGRMC1 PHF14 PHF21A PHGDH PHIP PHLDA1 PHLDA2 PHYHIPL PI15 PI4KAP2 PIGB PIGH PIGL PIK3IP1 PIK3R1 PIM2 PITPNC1 PJA2
PKD1 PKM PKP1 PKP2 PLA2G4C PLAG1 PLAGL2 PLAUR PLBD2 PLD2 PLEKHF1 PLEKHH3 PLEKHM3 PLIN1 PLPP3 PMAIP1 PMPCA PMS2 PMS2P2 PNMA2 PNRC1 PODXL2 POFUT1 POLD3 POLDIP2
POLH POLR1B POLR2A POLR2J POLR2J2 POLR2J3 POLR2L POLR3D POLR3G POMZP3 POPDC3 POR POU2F2 POU3F1 POU3F3 POU4F2 POU4F3 PPCS PPFIA3 PPID PPIP5K1 PPM1E PPM1L PPM1N PPME1
PPP1CC PPP1R15B PPP1R8 PPP6R1 PPT1 PRADC1 PREP PRG3 PRIMPOL PRKAR1B PRKCA PRKN PRLHR PRMT2IP PRMT8 PRRT2 PRSS45P PRTG PRUNE2 PSD PSMD8 PSME3 PSMG4 PTAR1 PTDSS1
PTEN PTPN18 PTPN9 PTPRN PTPRN2 PTPRO PTPRT PUF60 PUM3 PURA PUS1 PUS3 PXDN PXT1 PYCR1 PYGB PYY2 QSER1 QSOX1 QSOX2 QTRT1 RAB11FIP4 RAB28 RAB32 RAB37
RAB39A RAB3C RAB41 RAB6A RABEP1 RABGAP1 RABL6 RACK1 RAD1 RAD23B RAI14 RANBP2 RARS1 RASSF5 RBM34 RBM45 RCN1 RCOR1 RCOR3 RDX REEP5 RELL2 REPIN1 REREP3 RESP18
REST RETSAT REXO4 RFK RFX3 RFX4 RGL4 RGPD5 RGPD6 RGPD8 RGS17 RGS5 RGS7 RHNO1 RHOT2 RHPN2 RIC3 RIC8A RIMBP3 RIMBP3B RIMBP3C RIMKLA RIMS2 RING1 RITA1
RMRP RNF11 RNF113A RNF123 RNF13 RNF187 RNF19B RNF207 RNF213 RNF222 RNF4 RNF44 RO60 ROBO3 ROPN1L RPH3A RPL10 RPL10A RPL11 RPL12 RPL13 RPL19 RPL23AP53 RPL27A RPL28
RPL29 RPL3 RPL31 RPL35 RPL36 RPL37 RPL37A RPL38 RPL4 RPL5 RPL6 RPL7A RPL8 RPLP1 RPS10 RPS10-NUDT3 RPS14 RPS15 RPS16 RPS17 RPS2 RPS24 RPS3 RPS3A RPS4X
RPS5 RPS6 RPS7 RPS8 RPS9 RRBP1 RRN3P1 RSAD1 RSF1 RSL1D1 RTEL1 RTEL1-TNFRSF6B RTL10 RTN2 RTN4 RUNDC3A RUSC2 RUSF1 RXFP3 S100A10 S100PBP SAAL1 SAMD5 SAP30 SAR1B
SARM1 SART3 SAV1 SBNO2 SCAF8 SCAMP5 SCAND1 SCAP SCARNA16 SCD SCG2 SCG3 SCGN SCHIP1 SCN1A SCN2A SCN3B SCN8A SCNM1 SCRIB SCRT1 SCRT2 SDSL SEC11C SEC14L1
SEC14L5 SEMA6A SENP3 SENP3-EIF4A1 SEPHS1 SEPTIN7P2 SERINC5 SERTAD2 SESN2 SEZ6 SEZ6L SEZ6L2 SF1 SFT2D1 SFT2D2 SGMS1 SGSM2 SHROOM1 SIK1 SIRT7 SKA3 SKOR1 SLC10A3 SLC12A5 SLC15A4
SLC16A1 SLC16A3 SLC17A6 SLC1A5 SLC20A1 SLC25A13 SLC25A32 SLC25A6 SLC26A4 SLC26A6 SLC2A4 SLC35B1 SLC35E2A SLC35E2B SLC35F1 SLC35F4 SLC35F6 SLC35G2 SLC36A4 SLC38A12 SLC38A6 SLC39A14 SLC39A3 SLC39A6 SLC39A9
SLC3A2 SLC4A8 SLC68A1 SLC6A5 SLC71A1 SLC7A14 SLC8A2 SLC9A1 SLCO1C1 SLFN5 SLITRK1 SLTM SLX4IP SMA4 SMARCC2 SMIM13 SMN1 SMN2 SMOX SMPD3 SNAI1 SNAP25 SNHG1 SNHG11 SNHG12
SNHG15 SNHG20 SNHG4 SNHG5 SNHG6 SNHG7 SNHG9 SNORA14B SNORA16A SNORA17A SNORA17B SNORA26 SNORA3A SNORA44 SNORA64 SNORA71D SNORA71E SNORA78 SNORA84 SNORA9 SNORD110 SNORD15A SNORD18A SNORD24 SNORD25
SNORD26 SNORD27 SNORD28 SNORD36B SNORD43 SNORD46 SNORD50A SNORD50B SNORD55 SNORD68 SNORD88A SNORD88B SNORD95 SNORD96A SNRNP27 SNRPD1 SNTG1 SNX1 SNX18 SNX19 SOCS1 SOCS2 SOD2 SPAG9 SPAST
SPIN3 SPIRE2 SPPL3 SPRED1 SPRY2 SPRY4 SPSB1 SPTAN1 SPTSSA SRA1 SRGAP2B SRP68 SRRM3 SRRM4 SRSF2 SRSF6 SRSF7 SRSF8 SS18 SST ST3GAL1 ST8SIA3 STAC2 STAG3L3 STAM2
STAT1 STAT4 STAT5B STC2 STEAP1 STKLD1 STMN2 STMN3 STRIP2 STX10 STX12 STX1A STX3 STXBP5L SUB1 SURF4 SURF6 SUV39H2 SVEP1 SVOP SYN1 SYNCRIP SYNDIG1L SYNJ1 SYP
SYT14 SYT4 SYT5 SYT6 SYT7 TACO1 TADA2A TAF10 TAF5 TAF6 TAOK1 TAOK3 TATDN1 TATDN3 TAX1BP3 TBC1D13 TBC1D30 TCEA1 TCF12 TCTN1 TDP2 TEDC2 TES TFRC TGS1
TIGD1 TIGD3 TIGD6 TIMM22 TIMM44 TIMM50 TIPARP TIPARP-AS1 TKT TLCD3B TLE1 TLE3 TLK2 TM2D3 TM7SF2 TMED2 TMEM121B TMEM131L TMEM145 TMEM14B TMEM151B TMEM179 TMEM179B TMEM181 TMEM187
TMEM196 TMEM198 TMEM203 TMEM229A TMEM238 TMEM242 TMEM250 TMEM267 TMEM268 TMEM43 TMEM50B TMEM65 TMEM68 TMPO TNFRSF14 TNFRSF4 TNFSF15 TNKS TNR TNRC18 TNS2 TOB1 TOB2 TOMM20 TOMM5
TOMM6 TOPORS TPH2 TPI1 TPRN TRA2A TRA2B TRAF4 TRIB1 TRIB3 TRIM25 TRIM33 TRIM46 TRIM47 TRIM67 TRIM9 TRIP11 TRIQK TRMT1 TRMT5 TRMT6 TRMT61A TRMU TRPC7 TSC22D2
TSEN54 TSLIG3B TSPAN4 TSPYL2 TSR1 TSSK6 TTC19 TTC9B TTLL11 TTLL12 TTLL9 TUBB2A TUBB3 TUBB4B TUBB6 TUBGCP4 TUBGCP5 TUFT1 TUSC2 TUT1 TVP23B TWIST2 TXNDC15 TXNDC17 TXNDC9
TXNL4A UBA2 UBB UBC UBE2A UBE2G1 UBE2M UBIAD1 UBL7 UBTF UCHL5 UCKL1 UCN UNC13A UNC45A UNC50 UNC5B UNC80 UQCR10 UQCRH UROD USP22 USP25 USP28 USP3
USP30 USP45 VAMP1 VCPKMT VDR VEGFA VGF VIP VMA12 VPS28 VPS37A VPS4A VPS9D1 VSIG10L VSTM2A VSTM2L VSX1 VTN VTRNA1-1 VTRNA1-3 VWA8 VWC2L WASH2P WASH3P WASH5P
WASH7P WASHC1 WASHC2A WASHC4 WDFY1 WDR17 WDR20 WDR35 WDR41 WDR82 WSB1 WTAP XKR4 XKR7 XKR9 XPO5 XPOT XRN1 XTBD1 YARS1 YIF1A YME1L1 YWHAE YWHAH YWHAH-AS1
ZBTB10 ZBTB4 ZC3H6 ZC3HAV1 ZCCHC3 ZDHHC8BP ZEB1 ZEB1-AS1 ZFAND5 ZFTRAF1 ZG16B ZKSCAN1 ZKSCAN2 ZMAT5 ZMYND12 ZNF10 ZNF124 ZNF195 ZNF197 ZNF23 ZNF274 ZNF276 ZNF282 ZNF326 ZNF398
ZNF425 ZNF579 ZNF593 ZNF596 ZNF621 ZNF655 ZNF664 ZNF664-RFLNA ZNF688 ZNF692 ZNF696 ZNF697 ZNF708 ZNF767P ZNF768 ZNF770 ZNF79 ZNHIT3 ZSCAN29 ZSWIM4 ZSWIM5 ZSWIM6 ZSWIM7 ZSWIM8 ZWILCH

Gene list: REST_PFSK-1_hg19_2
